small intestine
Homo sapiens, Enrichr library Human Gene Atlas

Set type: genes expressed above or below average in a tissue or tissue sample
Resource: http://biogps.org/downloads/

Genes (219):
AADAC, ACAA2, ACOX1, ACSL5, ADAMDEC1, ADGRD2, ADGRG7, ADH1C, ADH5, AKR1B10, ALDH1A1, ALPI, ANO10, ANPEP, ANXA13, ANXA4, APOA4, APOBEC1, ARMCX4, ARMCX5, ATP5PF, AUTS2, BEND3, BTNL8, CALML4,
CASP6, CBR1, CCL13, CCL25, CD163L1, CDH17, CDHR2, CDK5RAP2, CDS1, CDX1, CES2, CHP2, CLDN15, COL16A1, COL26A1, COX11, CPNE3, CPS1, CPT2, CREB3L3, CSNK1A1, CTNND1, CXCL14, CYP2C18, CYP2J2,
CYP3A4, CYP3A5, CYP51A1, DDC, DEFA5, DEFA6, DGAT1, DHRS11, DMBT1, DNASE1, DNHD1, EAF1, ENPEP, ERAP1, ERBB3, ETFDH, F2RL1, FABP1, FABP6, FAM3B, FLJ10074, FLJ46361, FOXF1, FOXP1, FUBP3,
FUT2, GALM, GATA6, GBA3, GIP, GIPC2, GK, GLS, GMDS, GNA11, GNG12, GOLGA4, GPR155, GREM2, GSTA1, GSTM4, H3C2, HIBCH, HLA-DQA1, HPGD, IGHG3, IGKC, IGKV1-5, IGKV3-20, IGKV4-1,
IGLJ3, IGLV3-19, INAVA, IQGAP3, ITGB5, ITLN1, JCHAIN, KCTD3, KIAA1920, KLF5, KRT20, LINC00626, LINC02210, LIPF, LOC100290557, LOC100293440, LOC152573, LOC55970, LOC652493, LSM14B, MAF, MALL, MAN1A1, MAOA, MEP1A,
MEP1B, MISP, MOB3B, MOCS2, MS4A8, MTTP, MUC13, MUC17, MXRA5, MYO1A, NOL4L, OAT, OLFM4, OTC, PANK1, PARD6G, PBLD, PGC, PGRMC2, PIGU, PKD1L1, PLA2G2A, PLAT, PLCB3, PLS1,
PLXNA4, PPP1CB, PPP1R14D, PRELID3B, PRTFDC1, PTCH1, RAB11A, RAB4A, RASSF3, RBKS, RBP2, REEP3, REG3A, REG4, RETSAT, RGMB, RNF128, SAR1B, SCP2, SCUBE2, SDHC, SEC16B, SEC23A, SEC24A, SEC24D,
SI, SIPA1L3, SLC10A2, SLC15A1, SLC25A20, SLC25A24, SLC35D2, SLC35G1, SLC39A4, SLC51B, SLC5A1, SPINK4, SPON1, SSR1, SUCLG2, SULT1A1, SULT1A2, SULT1C2, SYNJ2BP, SYNM, THSD7B, TM4SF20, TM9SF3, TMC5, TMED2,
TMED7, TMEM25, TMEM41B, TMEM45B, TNC, TRAM1, TRMT6, TSPAN12, TTC7B, TUBAL3, UGT2A3, VDR, VIL1, VPS13A, VSIG10, XPNPEP1, ZNF213, ZNF555, ZSCAN20
